1-alpha,25-dihydroxyvitamin D3 23-hydroxylase activity
Homo sapiens, Gene Ontology annotations

Catatlysis of the reaction: calcitriol + 2 H+ + O2 + 2 reduced [adrenodoxin] = 1alpha,23S,25-trihydroxycholecalciferol + H2O + 2 oxidized [adrenodoxin].

Identifier: GO:0062181
Parent terms: is a vitamin D 23-hydroxylase activity
Aspect: molecular function
Evidence codes: IDA direct assay; IEA electronic annotation

Genes annotated directly (2):
- CYP24A1 (cytochrome P450 family 24 subfamily A member 1): enables, IDA PMID:16617161; IDA PMID:24893882; IDA PMID:29461981; IEA
- CYP3A4 (cytochrome P450 family 3 subfamily A member 4): enables, IDA PMID:29461981
